Organism: Homo sapiens
Source: Harmonizome dataset GO Biological Process Annotations 2023
Set type: biological process
Association: gene-biological process associations from curated gene annotations
Measurement: association by literature curation

Genes (50):
- ANK2 (ankyrin 2)
- ANXA1 (annexin A1)
- CAMK2D (calcium/calmodulin dependent protein kinase II delta)
- CASQ2 (calsequestrin 2)
- CCKAR (cholecystokinin A receptor)
- CCNK (cyclin K)
- CDC42SE2 (CDC42 small effector 2)
- CDK13 (cyclin dependent kinase 13)
- CRIPTO (cripto, EGF-CFC family member)
- CRK (CRK proto-oncogene, adaptor protein)
- CXADR (CXADR cell adhesion molecule)
- GJA5 (gap junction protein alpha 5)
- GLRX2 (glutaredoxin 2)
- GRK1 (G protein-coupled receptor kinase 1)
- GRK4 (G protein-coupled receptor kinase 4)
- GRK5 (G protein-coupled receptor kinase 5)
- GRK6 (G protein-coupled receptor kinase 6)
- GRK7 (G protein-coupled receptor kinase 7)
- HCN1 (hyperpolarization activated cyclic nucleotide gated potassium channel 1)
- HCN2 (hyperpolarization activated cyclic nucleotide gated potassium and sodium channel 2)
- HCN3 (hyperpolarization activated cyclic nucleotide gated potassium channel 3)
- HCN4 (hyperpolarization activated cyclic nucleotide gated potassium channel 4)
- IGFBP7 (insulin like growth factor binding protein 7)
- IGFBPL1 (insulin like growth factor binding protein like 1)
- ITGAV (integrin subunit alpha V)
- ITGB6 (integrin subunit beta 6)
- ITGB8 (integrin subunit beta 8)
- KAZALD1 (Kazal type serine peptidase inhibitor domain 1)
- LRRC32 (leucine rich repeat containing 32)
- LTBP1 (latent transforming growth factor beta binding protein 1)
- LURAP1L (leucine rich adaptor protein 1 like)
- MGLL (monoglyceride lipase)
- MTCH1 (mitochondrial carrier 1)
- NCLN (nicalin)
- NCOA5 (nuclear receptor coactivator 5)
- NUP62 (nucleoporin 62)
- PTPN1 (protein tyrosine phosphatase non-receptor type 1)
- RYR2 (ryanodine receptor 2)
- SCG5 (secretogranin V)
- SLC8A1 (solute carrier family 8 member A1)
- SOCS2 (suppressor of cytokine signaling 2)
- SRI (sorcin)
- TBX18 (T-box transcription factor 18)
- TRDN (triadin)
- TSPYL2 (TSPY like 2)
- TYMP (thymidine phosphorylase)
- UGCG (UDP-glucose ceramide glucosyltransferase)
- VEPH1 (ventricular zone expressed PH domain containing 1)
- YWHAG (tyrosine 3-monooxygenase/tryptophan 5-monooxygenase activation protein gamma)
- ZMYND11 (zinc finger MYND-type containing 11)

Set: regulation of cell communication
Any process that modulates the frequency, rate or extent of cell communication. Cell communication is the process that mediates interactions between a cell and its surroundings. Encompasses interactions such as signaling or attachment between one cell and another cell, between a cell and an extracellular matrix, or between a cell and any other aspect of its environment. (Gene Ontology, GO_0010646)
Link: http://amigo.geneontology.org/amigo/term/GO_0010646
